# mitochondrial tRNA 5'-end processing

Organism: Schizosaccharomyces pombe
Source: Gene Ontology annotations
Aspect: biological process
Evidence codes: ISO sequence orthology

The process in which the 5' end of a pre-tRNA molecule is converted to that of a mature tRNA in the mitochondrion.

Genes annotated directly (1):
- rrg8 (protein Rgg8): involved in, ISO

Identifier: GO:0097745
Parent terms: is a mitochondrial RNA 5'-end processing; is a mitochondrial tRNA processing; is a tRNA 5'-end processing
